Organism: Homo sapiens
Source: Harmonizome dataset GO Biological Process Annotations
Set type: biological process
Association: gene-biological process associations from curated gene annotations
Measurement: association by literature curation

Genes (10):
- AGTR2 (angiotensin II receptor type 2)
- DAO (D-amino acid oxidase)
- DDC (dopa decarboxylase)
- GCH1 (GTP cyclohydrolase 1)
- GPR37 (G protein-coupled receptor 37)
- NR4A2 (nuclear receptor subfamily 4 group A member 2)
- SLC6A3 (solute carrier family 6 member 3)
- SNCA (synuclein alpha)
- TGFB2 (transforming growth factor beta 2)
- TH (tyrosine hydroxylase)

Gene set: dopamine biosynthetic process
The chemical reactions and pathways resulting in the formation of dopamine, a catecholamine neurotransmitter and a metabolic precursor of noradrenaline and adrenaline. (Gene Ontology, GO_0042416)
Link: http://amigo.geneontology.org/amigo/term/GO:0042416
